increased B-1 B cell number
Rattus norvegicus, Rat Genome Database, Mammalian Phenotype annotations

greater number of the subset of B cells found predominantly in the peritoneum, pleural cavities, and spleen, and enriched for self-reactivity

Identifier: MP:0004977
Synonyms: increased B1 cell number
Parent terms: is a abnormal B-1 B cell number; is a increased mature B cell number

Genes whose perturbation gives this phenotype (1):
- Dpp4 (dipeptidylpeptidase 4): PMID:19327106
